Organism: Sus scrofa
Source: Gene Ontology annotations
Aspect: molecular function
Evidence codes: IBA biological aspect of ancestor; IEA electronic annotation

Genes annotated directly (2):
- ICA1 (islet cell autoantigen 1): enables, IBA; IEA
- ICA1L (islet cell autoantigen 1 like): enables, IBA

GO term: membrane curvature sensor activity
Preferential binding of proteins on curved membranes. The binding to curved membranes by insertion (aka wedging) to curved membranes is mediated by both the hydrophobic and hydrophilic faces of the helix of membrane curvature sensing (MCS) proteins.
Identifier: GO:0140090
Parent terms: is a molecular sensor activity
